sensitive to caffeine during vegetative growth (part 1 of 2)
Schizosaccharomyces pombe, PomBase single-locus phenotype annotations

A phenotype observed in the vegetative growth phase of the life cycle in which cells show increased sensitivity to caffeine. Cells stop growing (and may die) at a concentration of caffeine that allows wild type cells to grow.

Identifier: FYPO:0000097
Synonyms: hypersensitive to caffeine during vegetative growth
Parent terms: is a sensitive to DNA damaging agents

Genes whose perturbation gives this phenotype (779):
- abo1 (ATPase histone chaperone Abo1): abo1delta (deletion, cell growth assay) PMID:37787768
- abo2: abo2delta (deletion, cell growth assay) PMID:37787768
- abz2: abz2delta (deletion, cell growth assay) PMID:37787768
- ace2: ace2delta (deletion, cell growth assay) PMID:37787768
- ada1: ada1delta (deletion, cell growth assay) PMID:37787768
- ada2: ada2delta (deletion, cell growth assay) PMID:37787768; ada2delta (deletion, cell growth assay) PMID:21642955
- ade10: ade10delta (deletion, cell growth assay) PMID:37787768
- ade2: ade2delta (deletion, cell growth assay) PMID:37787768
- ade3: ade3delta (deletion, cell growth assay) PMID:37787768
- ade4: ade4delta (deletion, cell growth assay) PMID:37787768
- ade5: ade5delta (deletion, cell growth assay) PMID:37787768
- ade7: ade7delta (deletion, cell growth assay) PMID:37787768
- ade8: ade8delta (deletion, cell growth assay) PMID:37787768
- adg1: adg1delta (deletion, cell growth assay) PMID:37787768
- adh1: adh1delta (deletion, cell growth assay) PMID:37787768
- adh4: adh4delta (deletion, cell growth assay) PMID:37787768
- agl1: agl1delta (deletion, cell growth assay) PMID:37787768
- agn1: agn1delta (deletion, cell growth assay) PMID:37787768
- ago1 (argonaute): ago1delta (deletion, cell growth assay) PMID:37787768
- ahk1: ahk1delta (deletion, cell growth assay) PMID:37787768
- aim21: aim21delta (deletion, cell growth assay) PMID:37787768
- aim22: aim22delta (deletion, cell growth assay) PMID:37787768
- air1: air1delta (deletion, cell growth assay) PMID:37787768
- alg10: alg10delta (deletion, cell growth assay) PMID:37787768
- alg14: alg14delta (deletion, cell growth assay) PMID:37787768
- alg3 (dolichol-P-Man-dependent alpha(1-3) mannosyltransferase Alg3): alg3delta (deletion, cell growth assay) PMID:37787768
- alg5: alg5delta (deletion, cell growth assay) PMID:24463365; alg5delta (deletion, cell growth assay) PMID:37787768
- alg6: alg6delta (deletion, cell growth assay) PMID:37787768
- alg8: alg8delta (deletion, cell growth assay) PMID:37787768
- alg9: alg9delta (deletion, cell growth assay) PMID:19672306; alg9delta (deletion, cell growth assay) PMID:37787768
- alm1: alm1delta (deletion, cell growth assay) PMID:37787768
- alp14: alp14delta (deletion, cell growth assay) PMID:37787768
- alp31: alp31delta (deletion, cell growth assay) PMID:37787768
- alp7: alp7delta (deletion, cell growth assay) PMID:37787768
- amo1: amo1delta (deletion, cell growth assay) PMID:37787768
- ani1: ani1delta (deletion, cell growth assay) PMID:37787768
- any2: any2delta (deletion, cell growth assay) PMID:37787768
- apl2: apl2delta (deletion, cell growth assay) PMID:37787768
- apl4: apl4delta (deletion, cell growth assay) PMID:37787768
- apl6: apl6delta (deletion, cell growth assay) PMID:37787768
- apm3: apm3delta (deletion, cell growth assay) PMID:19672306
- apm4: apm4delta (deletion, cell growth assay) PMID:37787768
- apn2: apn2delta (deletion, cell growth assay) PMID:37787768
- apq12: apq12delta (deletion, cell growth assay) PMID:19672306; apq12delta (deletion, cell growth assay) PMID:37787768
- aps1: aps1delta (deletion, cell growth assay) PMID:19672306
- aps2: aps2delta (deletion, cell growth assay) PMID:37787768
- aps3: aps3delta (deletion, cell growth assay) PMID:37787768
- arb1: arb1delta (deletion, cell growth assay) PMID:37787768
- arb2: arb2delta (deletion, cell growth assay) PMID:37787768
- arg12: arg12delta (deletion, cell growth assay) PMID:37787768
- arg5: arg5delta (deletion, cell growth assay) PMID:37787768
- arg6: arg6delta (deletion, cell growth assay) PMID:37787768
- arp42: arp42delta (deletion, cell growth assay) PMID:19672306; arp42delta (deletion, cell growth assay) PMID:37787768; arp42delta (deletion, cell growth assay) PMID:18622392
- arp5: arp5delta (deletion, cell growth assay) PMID:37787768
- arp6 (Swr1 actin-like protein Arp6): arp6delta (deletion, cell growth assay) PMID:37787768
- arp8: arp8delta (deletion, cell growth assay) PMID:19672306; arp8delta (deletion, cell growth assay) PMID:37787768
- arp9: arp9delta (deletion, cell growth assay) PMID:18622392
- asc1: asc1delta (deletion, cell growth assay) PMID:37787768
- ask1: ask1delta (deletion, cell growth assay) PMID:19672306
- asp1: asp1delta (deletion, cell growth assay) PMID:37787768
- atd1 (aldehyde dehydrogenase): atd1delta (deletion, cell growth assay) PMID:37787768
- atf1 (Atf-CREB family transcription factor Atf1): atf1delta (deletion, cell growth assay) PMID:19672306
- atg24: atg24delta (deletion, cell growth assay) PMID:37787768
- ath1: ath1delta (deletion, cell growth assay) PMID:19672306; ath1delta (deletion, cell growth assay) PMID:37787768
- atm1: atm1delta (deletion, cell growth assay) PMID:16849797
- atp10: atp10delta (deletion, cell growth assay) PMID:37787768
- atp11: atp11delta (deletion, cell growth assay) PMID:37787768
- atp12 (F1-ATPase chaperone Atp12): atp12delta (deletion, cell growth assay) PMID:37787768
- atp16: atp16delta (deletion, cell growth assay) PMID:37787768
- atp17 (F0-ATPase subunit F): atp17delta (deletion, cell growth assay) PMID:37787768
- atp25: atp25delta (deletion, cell growth assay) PMID:37787768
- atp4: atp4delta (deletion, cell growth assay) PMID:37787768
- atp7: atp7delta (deletion, cell growth assay) PMID:37787768
- bch1 (ChAPs family protein): bch1delta (deletion, cell growth assay) PMID:37787768
- bcs1: bcs1delta (deletion, cell growth assay) PMID:37787768
- bdc1: bdc1delta (deletion, cell growth assay) PMID:37787768
- bdf1: bdf1delta (deletion, cell growth assay) PMID:37787768
- bdf2: bdf2delta (deletion, cell growth assay) PMID:37787768
- bfr1 (plasma membrane brefeldin A efflux transporter Bfr1): bfr1delta (deletion, cell growth assay) PMID:37787768
- big1 (family protein BIG1): big1delta (deletion, cell growth assay) PMID:19672306
- bot1 (mitochondrial ribosomal protein subunit S45): bot1delta (deletion, cell growth assay) PMID:37787768
- bst1: bst1delta (deletion, cell growth assay) PMID:19672306; bst1delta (deletion, cell growth assay) PMID:37787768
- btf3: btf3delta (deletion, cell growth assay) PMID:37787768
- bub1: bub1delta (deletion, cell growth assay) PMID:37787768
- bud20: bud20delta (deletion, cell growth assay) PMID:37787768
- bud23: bud23delta (deletion, cell growth assay) PMID:37787768
- caa1: caa1delta (deletion, cell growth assay) PMID:37787768
- caf1: caf1delta (deletion, cell growth assay) PMID:19672306; caf1delta (deletion, cell growth assay) PMID:25375137; caf1delta (deletion, cell growth assay) PMID:37787768
- cay1: cay1delta (deletion, cell growth assay) PMID:37787768
- cbf11: cbf11delta (deletion, cell growth assay) PMID:37787768
- ccc2: ccc2delta (deletion, cell growth assay) PMID:37787768
- cch1: cch1delta (deletion, cell growth assay) PMID:37787768
- ccq1: ccq1delta (deletion, cell growth assay) PMID:37787768
- ccr4: ccr4delta (deletion, cell growth assay) PMID:19672306
- cdc17: cdc17-K42 (amino_acid_mutation, Not assayed or wild type, cell growth assay) PMID:10224243
- cdc2: cdc2-33 (amino_acid_mutation, Not assayed or wild type, cell growth assay) PMID:10036242
- cdc73: cdc73delta (deletion, cell growth assay) PMID:37787768
- cdr1: cdr1delta (deletion, cell growth assay) PMID:37787768
- cek1: cek1delta (deletion, cell growth assay) PMID:37787768
- cgi121: cgi121delta (deletion, cell growth assay) PMID:37787768
- cho1: cho1delta (deletion, cell growth assay) PMID:37787768
- cho2: cho2delta (deletion, cell growth assay) PMID:37787768
- cid12: cid12delta (deletion, cell growth assay) PMID:37787768
- cid14: cid14delta (deletion, cell growth assay) PMID:37787768
- cip2: cip2delta (deletion, cell growth assay) PMID:37787768
- cit1 (citrate synthase Cit1): cit1delta (deletion, cell growth assay) PMID:37787768
- ckb1: ckb1delta (deletion, cell growth assay) PMID:37787768
- ckk2: ckk2delta (deletion, cell growth assay) PMID:37787768
- clg1: clg1delta (deletion, cell growth assay) PMID:37787768
- clp1: clp1delta (deletion, cell growth assay) PMID:37787768
- clr4 (histone lysine H3-K9 methyltransferase (Suv39) Clr4): clr4delta (deletion, cell growth assay) PMID:37787768; clr4delta (deletion, cell growth assay) PMID:41501458
- clr5: clr5delta (deletion, cell growth assay) PMID:37787768
- cmr2: cmr2delta (deletion, cell growth assay) PMID:37787768
- cnb1: cnb1delta (deletion, cell growth assay) PMID:19672306
- cnp3 (centromere protein): cnp3delta (deletion, cell growth assay) PMID:37787768
- cnt5: cnt5delta (deletion, cell growth assay) PMID:37787768
- coa2: coa2delta (deletion, cell growth assay) PMID:37787768
- coa3: coa3delta (deletion, cell growth assay) PMID:37787768
- coq10: coq10delta (deletion, cell growth assay) PMID:37787768
- coq11: coq11delta (deletion, cell growth assay) PMID:37787768
- coq12: coq12delta (deletion, cell growth assay) PMID:37787768
- coq4: coq4delta (deletion, cell growth assay) PMID:37787768
- coq6: coq6delta (deletion, cell growth assay) PMID:37787768
- coq7: coq7delta (deletion, cell growth assay) PMID:37787768
- coq8: coq8delta (deletion, cell growth assay) PMID:37787768
- coq9: coq9delta (deletion, cell growth assay) PMID:37787768
- cor1: cor1delta (deletion, cell growth assay) PMID:37787768
- cox16: cox16delta (deletion, cell growth assay) PMID:37787768
- cox17: cox17delta (deletion, cell growth assay) PMID:37787768
- cox4: cox4delta (deletion, cell growth assay) PMID:37787768
- cox5: cox5delta (deletion, cell growth assay) PMID:37787768
- cph1: cph1delta (deletion, cell growth assay) PMID:37787768
- csi1: csi1delta (deletion, cell growth assay) PMID:37787768
- csk1: csk1delta (deletion, cell growth assay) PMID:37787768
- csm1: csm1delta (deletion, cell growth assay) PMID:37787768
- csn1: csn1delta (deletion, cell growth assay) PMID:19672306
- css1: css1delta (deletion, cell growth assay) PMID:37787768
- ctp1 (CtIP family endonuclease): ctp1delta (deletion, cell growth assay) PMID:37787768
- ctr4: ctr4delta (deletion, cell growth assay) PMID:37787768
- ctr6 (Cu transporter Ctr6): ctr6delta (deletion, cell growth assay) PMID:37787768
- cuf1: cuf1delta (deletion, cell growth assay) PMID:37787768
- cul3: cul3delta (deletion, cell growth assay) PMID:37787768
- cul4: cul4delta (deletion, cell growth assay) PMID:37787768
- cum1: cum1delta (deletion, cell growth assay) PMID:37787768
- cut8: cut8delta (deletion, cell growth assay) PMID:19672306
- cwf12 (protein Cwf12): cwf12delta (deletion, cell growth assay) PMID:37787768
- cwf14: cwf14delta (deletion, cell growth assay) PMID:37787768; cwf14-1 (disruption, Not assayed or wild type, cell growth assay) PMID:41227381
- cwf29: cwf29delta (deletion, cell growth assay) PMID:37787768
- cyb502: cyb502delta (deletion, cell growth assay) PMID:37787768
- cyc3: cyc3delta (deletion, cell growth assay) PMID:37787768
- cyp9: cyp9delta (deletion, cell growth assay) PMID:37787768
- cyr1: cyr1delta (deletion, cell growth assay) PMID:37787768
- cys11: cys11delta (deletion, cell growth assay) PMID:37787768
- cys2: cys2delta (deletion, cell growth assay) PMID:37787768
- dad2 (DASH complex subunit Dad2): dad2delta (deletion, cell viability assay) PMID:34984977; dad2delta (deletion, cell growth assay) PMID:19672306; dad2delta (deletion, cell growth assay) PMID:37787768
- dbl6: dbl6delta (deletion, cell growth assay) PMID:37787768
- dbp7: dbp7delta (deletion, cell growth assay) PMID:37787768
- dbr1: dbr1delta (deletion, cell growth assay) PMID:37787768
- dcd1: dcd1delta (deletion, cell growth assay) PMID:19672306; dcd1delta (deletion, cell growth assay) PMID:37787768
- dcn1: dcn1delta (deletion, cell growth assay) PMID:37787768
- ddb1: ddb1delta (deletion, cell growth assay) PMID:37787768
- deg1: deg1delta (deletion, cell growth assay) PMID:37787768
- dep1: dep1delta (deletion, cell growth assay) PMID:37787768
- dhm1: dhm1delta (deletion, cell growth assay) PMID:37787768
- dhm2: dhm2delta (deletion, cell growth assay) PMID:37787768
- dia4: dia4delta (deletion, cell growth assay) PMID:37787768
- did4: did4delta (deletion, cell growth assay) PMID:19672306; did4delta (deletion, cell growth assay) PMID:37787768
- dis1: dis1-288 (unknown, Not assayed or wild type, cell growth assay) PMID:3409871
- dis2: dis2delta (deletion, cell growth assay) PMID:37787768; dis2-11 (amino_acid_mutation, Not assayed or wild type, cell growth assay) PMID:2544298; dis2-11 (amino_acid_mutation, Not assayed or wild type, cell growth assay) PMID:3409871
- dis3: dis3-54 (amino_acid_mutation, Not assayed or wild type, cell growth assay) PMID:3409871
- dml1 (GTPase dml1): dml1delta (deletion, cell growth assay) PMID:37787768
- dnt1: dnt1delta (deletion, cell growth assay) PMID:37787768
- dpe1: dpe1delta (deletion, cell viability assay) PMID:34984977
- dph1: dph1delta (deletion, cell growth assay) PMID:37787768
- dph2: dph2delta (deletion, cell growth assay) PMID:37787768
- dph3: dph3delta (deletion, cell growth assay) PMID:37787768
- dph4: dph4delta (deletion, cell growth assay) PMID:37787768
- dre4: dre4delta (deletion, cell growth assay) PMID:37787768
- dsc1: dsc1delta (deletion, cell growth assay) PMID:37787768
- dsc2: dsc2delta (deletion, cell growth assay) PMID:37787768
- dsc3: dsc3delta (deletion, cell growth assay) PMID:37787768
- dsc4: dsc4delta (deletion, cell growth assay) PMID:37787768
- dss1 (proteasome regulatory particle lid subunit Dss1): dss1delta (deletion, cell growth assay) PMID:37787768
- eaf7: eaf7delta (deletion, cell growth assay) PMID:37787768
- eca39 (branched chain amino acid aminotransferase Eca39): eca39delta (deletion, cell growth assay) PMID:37787768
- ecm33: ecm33delta (deletion, cell growth assay) PMID:37787768
- efc25: efc25delta (deletion, cell growth assay) PMID:37787768
- efr3 (protein efr3): efr3delta (deletion, cell growth assay) PMID:37787768
- elf1: elf1delta (deletion, cell growth assay) PMID:37787768
- elp2: elp2delta (deletion, cell growth assay) PMID:37787768
- elp3: elp3delta (deletion, cell growth assay) PMID:19672306; elp3delta (deletion, cell growth assay) PMID:37787768
- elp4: elp4delta (deletion, cell growth assay) PMID:37787768
- elp5: elp5delta (deletion, cell growth assay) PMID:37787768
- emc1: emc1delta (deletion, cell growth assay) PMID:37787768
- emc10: emc10delta (deletion, cell growth assay) PMID:37787768
- emc6: emc6delta (deletion, cell growth assay) PMID:37787768
- eme1: eme1delta (deletion, cell growth assay) PMID:37787768
- emr1: emr1delta (deletion, cell growth assay) PMID:37787768
- eno101: eno101delta (deletion, cell growth assay) PMID:37787768
- ent3: ent3delta (deletion, cell growth assay) PMID:37787768
- erd2 (HDEL receptor): erd2delta (deletion, cell growth assay) PMID:19672306; erd2delta (deletion, cell growth assay) PMID:37787768
- erf2: erf2delta (deletion, cell growth assay) PMID:37787768
- erg28: erg28delta (deletion, cell growth assay) PMID:37787768
- erg32: erg32delta (deletion, cell growth assay) PMID:37787768
- erg4: erg4delta (deletion, cell growth assay) PMID:1320960
- erg5: erg5delta (deletion, cell growth assay) PMID:19672306
- erm1: erm1delta (deletion, cell growth assay) PMID:37787768
- erp2: erp2delta (deletion, cell growth assay) PMID:37787768
- erp5: erp5delta (deletion, cell growth assay) PMID:37787768
- esc1: esc1delta (deletion, cell growth assay) PMID:37787768
- eta2: eta2delta1759-2859 (partial_nucleotide_deletion, cell viability assay) PMID:34984977
- etr1: etr1delta (deletion, cell growth assay) PMID:19672306; etr1delta (deletion, cell growth assay) PMID:37787768
- exo2: exo2delta (deletion, cell growth assay) PMID:8781170
- fbh1 (DNA helicase I, ubiquitin ligase F-box adaptor Fbh1): fbh1delta (deletion, cell growth assay) PMID:37787768
- fep1: fep1delta (deletion, cell growth assay) PMID:37787768
- fft3 (protein Fft3): fft3delta (deletion, cell growth assay) PMID:19672306; fft3delta (deletion, cell growth assay) PMID:37787768
- fic1: fic1delta (deletion, cell growth assay) PMID:37787768
- fig4: fig4delta (deletion, cell growth assay) PMID:37787768
- fim1: fim1delta (deletion, cell growth assay) PMID:37787768
- fin1: fin1delta (deletion, cell growth assay) PMID:37787768
- fio1: fio1delta (deletion, cell growth assay) PMID:37787768
- fkh2: fkh2delta (deletion, cell growth assay) PMID:37787768
- flx1: flx1delta (deletion, cell growth assay) PMID:37787768
- fma2: fma2delta (deletion, cell growth assay) PMID:37787768
- fnp1: fnp1delta (deletion, cell growth assay) PMID:37787768
- frg1: frg1delta (deletion, cell growth assay) PMID:37787768
- fsf1 (sideroflexin Fsf1): fsf1delta (deletion, cell growth assay) PMID:37787768
- gad8: gad8delta (deletion, cell growth assay) PMID:41501458
- gap1: gap1delta (deletion, cell growth assay) PMID:37787768
- gar2: gar2delta (deletion, cell growth assay) PMID:37787768
- gbs1: gbs1delta (deletion, cell growth assay) PMID:37787768
- gcn5: gcn5delta (deletion, cell growth assay) PMID:37787768
- gcs1: gcs1delta (deletion, cell growth assay) PMID:37787768
- gem1: gem1delta (deletion, cell growth assay) PMID:37787768
- ght8: ght8delta (deletion, cell growth assay) PMID:37787768
- gid2: gid2delta (deletion, cell growth assay) PMID:37787768
- git1: git1delta (deletion, cell growth assay) PMID:37787768
- gmh5 (alpha-1,2-galactosyltransferase): gmh5delta (deletion, cell growth assay) PMID:37787768
- gon7: gon7delta (deletion, cell growth assay) PMID:37787768
- got1: got1delta (deletion, cell growth assay) PMID:19672306
- gpd1: gpd1delta (deletion, cell growth assay) PMID:37787768
- gpd2: gpd2delta (deletion, cell growth assay) PMID:37787768
- gpi7: gpi7delta (deletion, cell growth assay) PMID:37787768
- gpt1: gpt1delta (deletion, cell growth assay) PMID:37787768
- grn1: grn1delta (deletion, cell growth assay) PMID:37787768
- grx5: grx5delta (deletion, cell growth assay) PMID:37787768
- gsa1: gsa1delta (deletion, cell growth assay) PMID:37787768
- gtr1: gtr1delta (deletion, cell growth assay) PMID:37787768
- hem14: hem14delta (deletion, cell growth assay) PMID:37787768
- hfi1: hfi1delta (deletion, cell growth assay) PMID:21642955
- hhp1: hhp1delta (deletion, cell growth assay) PMID:37787768
- hhp2: hhp2delta (deletion, cell growth assay) PMID:37787768
- hip3: hip3delta (deletion, cell growth assay) PMID:37787768
- hip4: hip4delta (deletion, cell growth assay) PMID:37787768
- his1: his1delta (deletion, cell growth assay) PMID:37787768
- his2 (histidinol dehydrogenase His2): his2delta (deletion, cell growth assay) PMID:37787768
- his3: his3delta (deletion, cell growth assay) PMID:37787768
- his5: his5delta (deletion, cell growth assay) PMID:37787768
- his6: his6delta (deletion, cell growth assay) PMID:37787768
- hit1: hit1delta (deletion, cell growth assay) PMID:37787768
- hmt2: hmt2delta (deletion, cell growth assay) PMID:37787768
- hnt3: hnt3delta (deletion, cell growth assay) PMID:37787768
- hom6: hom6delta (deletion, cell growth assay) PMID:37787768
- hrb1: hrb1delta (deletion, cell growth assay) PMID:25375137
- hrp1: hrp1delta (deletion, cell growth assay) PMID:37787768
- hrr1: hrr1delta (deletion, cell growth assay) PMID:37787768
- hst4: hst4delta (deletion, cell growth assay) PMID:37787768
- htr12: htr12delta (deletion, cell growth assay) PMID:37787768
- hus5: hus5delta (deletion, cell growth assay) PMID:37787768
- idh1: idh1delta (deletion, cell growth assay) PMID:37787768
- iec1: iec1delta (deletion, cell growth assay) PMID:19672306
- ilv1: ilv1delta (deletion, cell growth assay) PMID:37787768
- ilv3: ilv3delta (deletion, cell growth assay) PMID:37787768
- ilv5 (acetohydroxyacid reductoisomerase): ilv5delta (deletion, cell growth assay) PMID:37787768
- imp1: imp1delta (deletion, cell growth assay) PMID:37787768
- imp2 (F-BAR domain protein Imp2): imp2delta (deletion, cell growth assay) PMID:37787768
- imt3: imt3delta (deletion, cell growth assay) PMID:37787768
- int6: int6delta (deletion, cell growth assay) PMID:37787768; int6delta (deletion, cell growth assay) PMID:11071923; int6delta (deletion, cell growth assay) PMID:11071922
- iss10: iss10delta (deletion, cell growth assay) PMID:37787768
- isu1: isu1delta (deletion, cell growth assay) PMID:37787768
- iws1: iws1delta (deletion, cell growth assay) PMID:21844224
- izh3: izh3delta (deletion, cell growth assay) PMID:37787768
- jac1 (DNAJ domain-containing protein Jac1): jac1delta (deletion, cell growth assay) PMID:37787768
- kgd1: kgd1delta (deletion, cell growth assay) PMID:37787768
- kgd2: kgd2delta (deletion, cell growth assay) PMID:37787768
- kin1: kin1delta (deletion, cell growth assay) PMID:19672306; kin1delta (deletion, cell growth assay) PMID:37787768
- klp6: klp6delta (deletion, cell growth assay) PMID:37787768
- klp9: klp9delta (deletion, cell growth assay) PMID:37787768
- knd1: knd1delta (deletion, cell growth assay) PMID:37787768
- kri1: kri1delta (deletion, cell growth assay) PMID:37787768
- kti12: kti12delta (deletion, cell growth assay) PMID:37787768
- lam2: lam2delta (deletion, cell growth assay) PMID:37787768
- lat1: lat1delta (deletion, cell growth assay) PMID:37787768
- leu1: leu1delta (deletion, cell growth assay) PMID:37787768
- leu2: leu2delta (deletion, cell growth assay) PMID:37787768
- leu5: leu5delta (deletion, cell growth assay) PMID:37787768
- lip2: lip2delta (deletion, cell growth assay) PMID:37787768
- liz1 (plasma membrane pantothenate transmembrane transporter Liz1): liz1delta (deletion, cell growth assay) PMID:37787768
- loz1: loz1delta (deletion, cell growth assay) PMID:37787768
- lsb1: lsb1delta (deletion, cell growth assay) PMID:19672306
- lsc1: lsc1delta (deletion, cell growth assay) PMID:37787768
- lsd90: lsd90delta (deletion, cell growth assay) PMID:37787768
- lsg1: lsg1delta (deletion, cell growth assay) PMID:37787768
- lsk1 (P-TEFb-associated cyclin-dependent protein kinase Lsk1): lsk1delta (deletion, cell growth assay) PMID:37787768
- lsm1: lsm1delta (deletion, cell growth assay) PMID:37787768
- ltc1 (sterol transfer protein Ltc1): ltc1delta (deletion, cell growth assay) PMID:24463365; ltc1delta (deletion, cell growth assay) PMID:37787768
- lys1: lys1delta (deletion, cell growth assay) PMID:37787768
- lys12: lys12delta (deletion, cell growth assay) PMID:37787768
- lys2: lys2delta (deletion, cell growth assay) PMID:37787768
- lys4: lys4delta (deletion, cell growth assay) PMID:37787768
- maa1: maa1delta (deletion, cell growth assay) PMID:37787768
- mag2: mag2delta (deletion, cell growth assay) PMID:37787768
- mak1: mak1delta (deletion, cell growth assay) PMID:19672306
- mam4: mam4delta (deletion, cell growth assay) PMID:37787768
- mbx1: mbx1delta (deletion, cell growth assay) PMID:37787768
- mce1: mce1delta (deletion, cell growth assay) PMID:37787768
- mcs4: mcs4delta (deletion, cell growth assay) PMID:19672306; mcs4delta (deletion, cell growth assay) PMID:37787768
- mde4: mde4delta (deletion, cell growth assay) PMID:37787768
- med1: med1delta (deletion, cell growth assay) PMID:37787768
- med13: med13delta (deletion, cell growth assay) PMID:37787768
- med18 (mediator complex subunit Med18): med18delta (deletion, cell growth assay) PMID:37787768
- med20: med20delta (deletion, cell growth assay) PMID:37787768
- med8: med8-ts (unknown, cell growth assay) PMID:19720063
- met1: met1delta (deletion, cell growth assay) PMID:37787768
- met11: met11delta (deletion, cell growth assay) PMID:37787768
- met16: met16delta (deletion, cell growth assay) PMID:37787768
- met3: met3delta (deletion, cell growth assay) PMID:37787768
- met6: met6delta (deletion, cell growth assay) PMID:37787768
- met8: met8delta (deletion, cell growth assay) PMID:37787768
- meu22: meu22delta (deletion, cell growth assay) PMID:37787768
- meu23: meu23delta (deletion, cell growth assay) PMID:37787768
- meu29: meu29delta (deletion, cell growth assay) PMID:37787768
- mfm2: mfm2delta (deletion, cell growth assay) PMID:19672306
- mga2: mga2delta (deletion, cell growth assay) PMID:37787768
- mgr2: mgr2delta (deletion, cell growth assay) PMID:37787768
- mhf1: mhf1delta (deletion, cell growth assay) PMID:37787768
- mhf2: mhf2delta (deletion, cell growth assay) PMID:37787768
- mid1: mid1delta (deletion, cell growth assay) PMID:37787768
- mid2 (septin ring organizing protein): mid2delta (deletion, cell growth assay) PMID:37787768
- mkh1: mkh1delta (deletion, cell growth assay) PMID:19672306; mkh1delta (deletion, cell growth assay) PMID:37787768
- mlo1: mlo1delta (deletion, cell growth assay) PMID:37787768
- mme1 (ATP-Mg/Pi carrier protein): mme1delta (deletion, cell growth assay) PMID:37787768
- mmp1: mmp1delta (deletion, cell growth assay) PMID:37787768
- mmp2: mmp2delta (deletion, cell growth assay) PMID:37787768
- mms1: mms1delta (deletion, cell growth assay) PMID:37787768
- mnr2: mnr2delta (deletion, cell growth assay) PMID:37787768
- mod21: mod21delta (deletion, cell growth assay) PMID:37787768
- moe1: moe1delta (deletion, cell growth assay) PMID:11705997; moe1delta (deletion, cell growth assay) PMID:19672306
- mok14: mok14delta (deletion, cell growth assay) PMID:37787768
- mpa1: mpa1delta (deletion, cell growth assay) PMID:37787768
- mpc2: mpc2delta (deletion, cell growth assay) PMID:37787768
- mpr1: mpr1delta (deletion, cell growth assay) PMID:37787768
- mrc1: mrc1delta (deletion, cell viability assay) PMID:34984977
- mrf1 (peptide chain release factor): mrf1delta (deletion, cell growth assay) PMID:37787768
- mrpl1: mrpl1delta (deletion, cell growth assay) PMID:37787768
- mrpl50: mrpl50delta (deletion, cell growth assay) PMID:37787768
- msa1: msa1delta (deletion, cell growth assay) PMID:37787768
- msd1: msd1delta (deletion, cell growth assay) PMID:37787768
- mso1: mso1delta (deletion, cell growth assay) PMID:37787768
- mss1: mss1delta (deletion, cell growth assay) PMID:37787768
- mss116: mss116delta (deletion, cell growth assay) PMID:37787768
- mtd1 (methylenetetrahydrofolate reductase): mtd1delta (deletion, cell growth assay) PMID:37787768
- mtf2: mtf2delta (deletion, cell growth assay) PMID:37787768
- mti2: mti2delta (deletion, cell growth assay) PMID:37787768
- mtl16: mtl16delta (deletion, cell growth assay) PMID:37787768
- mtl2: mtl2delta (deletion, cell growth assay) PMID:23907979
- mtq2: mtq2delta (deletion, cell growth assay) PMID:37787768
- mug112 (protein Mug112): mug112delta (deletion, cell growth assay) PMID:37787768
- mug24: mug24delta (deletion, cell growth assay) PMID:19672306
- mug33: mug33delta (deletion, cell growth assay) PMID:37787768
- mug5: mug5delta (deletion, cell growth assay) PMID:37787768
- mug8: mug8delta (deletion, cell growth assay) PMID:37787768
- mus7: mus7delta (deletion, cell growth assay) PMID:37787768
- myo1: myo1delta (deletion, cell growth assay) PMID:19672306; myo1delta (deletion, cell growth assay) PMID:37787768
- myo51: myo51delta (deletion, cell growth assay) PMID:37787768
- myp2: myp2delta (deletion, cell growth assay) PMID:37787768
- nab2: nab2delta (deletion, cell growth assay) PMID:24463365
- nap1: nap1delta (deletion, cell growth assay) PMID:37787768
- nat2: nat2delta (deletion, cell growth assay) PMID:37787768
- nbl1: nbl1delta (deletion, cell growth assay) PMID:37787768
- nbs1: nbs1delta (deletion, cell growth assay) PMID:37787768
- nc-tgp1: nc-tgp1::ura4+ (disruption, Not assayed or wild type, cell growth assay) PMID:25428589
- nce103 (carbonate dehydratase): nce103delta (deletion, cell growth assay) PMID:37787768
- ncRNA.1343: ncRNA-1343delta (deletion, cell growth assay) PMID:25428589
- ndi1: ndi1delta (deletion, cell growth assay) PMID:37787768
- nem1: nem1delta (deletion, cell growth assay) PMID:37787768
- nem2: nem2delta (deletion, cell growth assay) PMID:37787768
- new14: new14delta (deletion, cell growth assay) PMID:37787768
- new20: new20delta (deletion, cell growth assay) PMID:37787768
- new25: new25delta (deletion, cell growth assay) PMID:37787768
- ngg1 (SAGA complex subunit Ngg1/Ada3): ngg1delta (deletion, cell growth assay) PMID:37787768; ngg1delta (deletion, cell growth assay) PMID:21642955
- nhp6: nhp6delta (deletion, cell growth assay) PMID:37787768
- nif1: nif1delta (deletion, cell growth assay) PMID:37787768
- nmd5: nmd5delta (deletion, cell growth assay) PMID:37787768
- nmt1: nmt1delta (deletion, cell growth assay) PMID:37787768
- nop16: nop16delta (deletion, cell growth assay) PMID:37787768
- npp106: npp106delta (deletion, cell growth assay) PMID:37787768
- npr2: npr2delta (deletion, cell growth assay) PMID:37787768
- nrd1: nrd1delta (deletion, cell growth assay) PMID:25375137
- nth1: nth1delta (deletion, cell growth assay) PMID:37787768
- nuc2: nuc2-663 (amino_acid_mutation, Not assayed or wild type, cell growth assay) PMID:2297790
- nup124: nup124delta (deletion, cell growth assay) PMID:37787768
- nup132: nup132delta (deletion, cell growth assay) PMID:37787768
- nup60: nup60delta (deletion, cell growth assay) PMID:37787768
- nup61: nup61delta (deletion, cell growth assay) PMID:37787768
- nur1 (protein nur1): nur1delta (deletion, cell growth assay) PMID:37787768
